NFYA (nuclear transcription factor Y subunit alpha)
Homo sapiens, ChEA3 tissue library, circulatory

Content: genes co-expressed with the factor in samples of this tissue

Co-expressed genes (300):
PPIAP9, AC243687.1, YWHAZP6, CEP170P1, ZNF670, PTENP1, CAMKK2, RP11-214N16.2, ZBTB33, NOP56P1, RCBTB1, SERBP1P5, RINT1, SMARCC1, RP11-51L5.1, GXYLT1, CTB-47B8.5, FABP5P11, FRG1GP, DCAF1, ALG10, AC105342.1, CHUK, FAAH2, RPL23AP96,
RP1-140K8.2, RP11-654E17.2, ERI1, ABHD17AP3, IPO7P1, CHRNA3, SPTLC1P5, TRGV3, ZNF8-ERVK3-1, NOC2LP1, CTD-2017D15.1, CTB-31N19.4, RP13-824C8.2, RP4-576H24.4, DIAPH1, ZNF57, NSRP1P1, RP11-446E24.4, NIPA2P2, AC073551.1, RP11-187E13.3, KRTCAP3, RP11-356M17.1, RP11-244F12.1, H2BW2,
RP5-994D16.12, BCRP3, EIF2S2P3, RP11-536C10.1, RPL7AP12, RPS29P13, APOOP5, TRAV18, HMGB1P11, H2BW1, PABPC1P5, AC104843.3, KB-1410C5.4, OFD1P13Y, AC087651.2, RPL30P1, OR5K2, AC010412.1, AC022405.1, AC254995.1, SRSF8, TRAV26-1, TRAV13-1, RPS26P34, SUMO1P1,
EIF1P4, TRBV14, TRAJ26, IL27, RP11-767N6.2, CCNT2P1, HPCAL4, RP11-454H13.1, RAD1P2, RP11-496H1.1, RP11-537I16.2, AKR1C7P, AC010150.1, RP11-209A2.1, RFPL2, CLECL1, TRAJ53, SEPTIN7P7, AC011816.1, RP11-118H4.1, RP11-640N20.1, RP11-161H23.8, TBCAP3, RP11-259P15.1, CH17-262O2.2,
FXYD7, RPL35AP19, CD1C, KRASP1, RP11-212D19.4, RP11-511B7.1, RP11-959I15.1, AC005517.3, ATP13A5, RP11-307O1.1, RP11-328L11.1, TRAF6P1, LRRFIP1P1, DDX20, RP3-437C15.1, RP11-601I15.1, CRIP1P2, CXorf65, RP11-164N20.2, RP11-344N17.11, CDC42P6, AC208162.1, AC225828.1, AC254847.1, ANXA2R,
LRRC40, SGO1, OR10AE3P, IPMKP1, CYP4F30P, RP3-323K23.3, RP11-829H16.5, FAM209B, SNRPGP1, AF277315.13, EIF1P5, TSPAN32, PES1P2, DEPDC5, TIMM17BP1, CCDC77, CYCSP55, HIF1AP1, RP3-403A15.1, RP11-478C6.4, RP11-252I13.1, RP11-436J20.1, RPS3AP1, HSPE1P18, RP11-463O9.1,
RP11-577H5.1, RP11-270C12.3, DMRT1, ZNF101P2, RP4-736I12.1, RP11-77K12.7, FAM107B, RP11-178C3.6, RP4-539M6.18, NSMCE3, RP11-249C24.12, CRIP1P4, MYL11, AC105052.1, RP5-890O15.3, KB-1090H4.2, AMZ2P2, EEF1A1P39, AC004129.9, RP11-753C18.8, CCL15, RP11-686D22.6, CTA-242H14.1, RP4-612B18.3, RP13-483F6.2,
RP5-1053E7.2, AC006445.6, RPL38P4, RPL27AP8, CTSG, FCER1A, CYP2D7, RP11-364B6.2, PABPC1P3, RPL5P7, HMGN3P1, RP11-485C11.1, RP11-91I11.1, RP11-363H12.1, NDUFB4P9, CDR2, HPGDS, SMIM1, HSDL1, RP11-439K3.4, ABCG5, TFDP1, MRPL37P1, RP11-109L13.1, NPM1P4,
FGF21, AC005795.1, CTR9, RP11-262M14.2, CYP2F1, DNAJA1P2, AF165138.7, MTATP6P17, ELOCP32, PAX3, RP11-175I6.1, RP11-889L3.4, FPR2, TRGVB, RPL5P20, FABP5P1, RP11-147K6.1, FAM217B, AC108925.1, RP11-24C14.1, RPSAP3, RIPK3, TNFRSF18, AP000344.4, ADSS2,
RP11-66N5.2, AC079834.1, EIF5P1, ZNF165, CTD-3141N22.1, CTC-498M16.3, NACAP2, AC104843.4, MSANTD3-TMEFF1, EIF1P3, FMO4, CLEC4A, IGSF22, RPL36AP6, PPIAP20, XXBAC-BCX105G6.12, RP11-321A17.3, CEACAM21, HMGB1P29, MRPS21P3, RP11-365O16.1, USP9YP3, S100A8, NPM1P29, CELA2A,
MTTP, SSU72P1, RP11-505K9.4, RP11-666A8.11, RP11-108B14.4, MSL3, TERF1P1, AC090154.1, RPL17P1, CTC-463N11.1, RP5-854E16.2, CCL19, RP11-112N19.1, RP11-457K10.2, CTLA4, TTLL4, RP11-502F1.2, RP11-157F20.1, RP11-490D19.8, RPL21P40, CCT4P2, RALA, RP11-466F5.9, SMPD4P1, PRR13P5,
AC092646.2, RP4-778K6.1, RP11-216N21.1, RP11-90H3.2, RPSAP24, TPT1P6, RP11-490K7.4, NPM1P24, NPM1P2, PDCD1, VWA7, NPIPA3, LYLDT1, CH507-9B2.1, BCRP2, DYNLL1P6, RP11-144C15.1, RP11-122C5.2, RP11-497K15.1, RP5-827C21.1, KRT18P3, RP11-504P24.5, RPL12P30, AC068831.11, PRKCQ
